Disease: CHILD syndrome
Species: Homo sapiens
Database: Rat Genome Database disease ontology annotations
Description: A syndrome characterized by congenital hemidysplasia, ichythyosiform erythrodema, and limb defects that has material basis in heterozygous mutation in the NSDHL gene on chromosome Xq28.
Identifier: DOID:0111822
Synonyms: CHILD nevus; congenital hemidysplasia with ichthyosiform erythroderma and limb defects; congenital hemidysplasia with ichthyosiform nevus and limbs defects; unilateral ichthyosiform erythroderma, with ipsilateral malformations, especially absence deformity of limbs
Parent terms: is a autosomal recessive congenital ichthyosis; is a X-linked dominant disease; is a syndrome; is a Congenital Limb Deformities; is a Multiple Abnormalities
Evidence codes: EXP inferred from experiment; IAGP association of genotype and phenotype

Genes annotated directly (1):
- NSDHL (NAD(P) dependent 3-beta-hydroxysteroid dehydrogenase NSDHL): EXP from CTD PMID:25526675; IAGP from ClinVar; IAGP from OMIM; 5 more
